Organism: Candidozyma auris
Source: Gene Ontology annotations
Aspect: cellular component
Evidence codes: IEA electronic annotation

Genes annotated directly (3):
- B9J08_001138: located in, IEA
- B9J08_001323: located in, IEA
- B9J08_003720: located in, IEA

Further genes annotated to more specific terms (15):
B9J08_003355, B9J08_001150, CJI97_001456, B9J08_001776, B9J08_004948, B9J08_000235, B9J08_003344, B9J08_004240, B9J08_001677, B9J08_000056, CJI97_002751, B9J08_002699, B9J08_003883, B9J08_004827, B9J08_001563

GO term: vacuolar membrane
The lipid bilayer surrounding the vacuole and separating its contents from the cytoplasm of the cell.
Identifier: GO:0005774
Parent terms: is a bounding membrane of organelle; part of vacuole
Child terms with annotated genes: vacuolar proton-transporting V-type ATPase complex (5); Ragulator complex (2); lytic vacuole membrane (8)
